Organism: Gallus gallus
Source: Gene Ontology annotations
Aspect: molecular function
Evidence codes: IBA biological aspect of ancestor; IEA electronic annotation

Genes annotated directly (1):
- HPDL (4-hydroxyphenylpyruvate dioxygenase-like): enables, IBA; IEA

GO term: 4-hydroxymandelate synthase activity
Catalysis of the reaction: 4-hydroxyphenylpyruvate + O2 = 4-hydroxymandelate + CO2.
Identifier: GO:0050585
Parent terms: is a oxidoreductase activity, acting on single donors with incorporation of molecular oxygen, incorporation of two atoms of oxygen
